ZNF709 (Homo sapiens): relations recorded in curated interaction databases

ZNF709 interacts with ARF6 (HPRD) [PMID 16737952]; EN1 (IntAct/BioGRID) [PMID 35140242]; FBLN2 (BioGRID) [PMID 33961781]; GATA3 (IntAct/BioGRID) [PMID 35140242]; KAZALD1 (BioGRID) [PMID 33961781]; LTBP2 (BioGRID) [PMID 33961781]; MRFAP1L1 (BioGRID) [PMID 33961781]; MYB (IntAct/BioGRID) [PMID 35140242]; NOTCH2 (BioGRID) [PMID 33961781]; OR52B2 (BioGRID) [PMID 33961781]; PTX3 (BioGRID) [PMID 33961781]; S100B (BioGRID) [PMID 33961781].